Organism: Drosophila melanogaster
Source: Gene Ontology annotations
Aspect: biological process
Evidence codes: IEA electronic annotation; IMP mutant phenotype

Genes annotated directly (2):
- Adi1 (Acireductone dioxygenase 1): involved in, IMP PMID:25037729
- mTor (mechanistic Target of rapamycin): involved in, IEA

Further genes annotated to more specific terms (26):
Acp26Aa, Atg1, Atg13, Bug22, CG2120, Cul1, dap, Dp, E2f1, Fbxo42, Iml1, Iyd, mir-8, Mkrn1, narya, nenya, Nprl2, Oamb, Orcokinin, Pi3K59F, poe, SkpA, slmb, stg, twe,
vilya

GO term: positive regulation of reproductive process
Any process that activates or increases the frequency, rate or extent of reproductive process.
Identifier: GO:2000243
Parent terms: is a positive regulation of biological process; is a regulation of reproductive process
Regulates: positively regulates reproductive process
Child terms with annotated genes: positive regulation of nurse cell apoptotic process (5); positive regulation of female pigmentation (1); positive regulation of meiotic cell cycle (6); positive regulation of ovulation (2); positive regulation of flagellated sperm motility (1); positive regulation of male mating behavior (1); positive regulation of meiotic DNA double-strand break formation (3); positive regulation of synaptonemal complex assembly (4); positive regulation of fertilization (1); positive regulation of oogenesis (2); positive regulation of gonad development (1)
